ABalppaap
Caenorhabditis elegans, Alliance of Genome Resources curated wild-type expression

embryonic cell

Identifier: WBbt:0006020
Parent terms: is a embryonic cell

Genes expressed here (4):
- hlh-2 (Helix-loop-helix protein hlh-2): (Nematoda Life Stage, immunohistochemistry) PMID:9187144
- elt-6 (Transcription factor elt-6): (Nematoda Life Stage, in situ reporter) PMID:11532911
- pes-1 (Forkhead box protein pes-1): (Nematoda Life Stage, in situ reporter) PMID:8162851
- egl-18 (Putative transcription factor egl-18): (Nematoda Life Stage, in situ reporter) PMID:11532911
